Epilepsy, Idiopathic Generalized
Homo sapiens, Comparative Toxicogenomics Database

Identifier: MESH:C562694

Marker or mechanism genes (5):
- CACNB4 (calcium voltage-gated channel auxiliary subunit beta 4): OMIM 607682
- CASR (calcium sensing receptor): OMIM 612899
- CLCN2 (chloride voltage-gated channel 2): OMIM 607628
- GABRD (gamma-aminobutyric acid type A receptor subunit delta): OMIM 613060
- SLC12A5 (solute carrier family 12 member 5): OMIM 616685
